Set: SARS coronavirus RNA-dependent RNA polymerase (gene: orf1ab)
Species: Homo sapiens
Database: Enrichr library Virus-Host PPI P-HIPSTer 2020
Set type: human proteins that interact, or are predicted to interact, with a virus or viral protein
Resource: http://phipster.org/

Genes (9):
- CDK2 (cyclin dependent kinase 2)
- GRB2 (growth factor receptor bound protein 2)
- ISG15 (ISG15 ubiquitin like modifier)
- TRIB3 (tribbles pseudokinase 3)
- UBB (ubiquitin B)
- UBC (ubiquitin C)
- YWHAB (tyrosine 3-monooxygenase/tryptophan 5-monooxygenase activation protein beta)
- YWHAG (tyrosine 3-monooxygenase/tryptophan 5-monooxygenase activation protein gamma)
- YWHAZ (tyrosine 3-monooxygenase/tryptophan 5-monooxygenase activation protein zeta)
